GO term: tRNA(Phe) (7-(3-amino-3-carboxypropyl)wyosine37-C2)-hydroxylase activity
Species: Canis lupus familiaris
Database: Gene Ontology annotations
Description: Catalysis of the reaction: 2-oxoglutarate + O2 + 7-[(3S)-(3-amino-3-carboxypropyl)]-wyosine37 in tRNAPhe = succinate + carbon dioxide + 7-(2-hydroxy-3-amino-3-carboxypropyl)-wyosine37 in tRNAPhe.
Identifier: GO:0102524
Synonyms: tRNAPhe (7-(3-amino-3-carboxypropyl)wyosine37-C2)-hydroxylase activity
Parent terms: is a 2-oxoglutarate-dependent dioxygenase activity; is a catalytic activity, acting on a tRNA
Aspect: molecular function
Evidence codes: IBA biological aspect of ancestor; IEA electronic annotation

Genes annotated directly (1):
- TYW5 (tRNA-yW synthesizing protein 5): enables, IEA; IBA
